Organism: Rattus norvegicus
Source: Rat Genome Database disease ontology annotations
Evidence codes: ISO sequence orthology

Genes annotated directly (1):
- Stat2 (signal transducer and activator of transcription 2): susceptibility, ISO PMID:31043530

Disease: yellow fever
A viral infectious disease that results in infection, has material basis in Yellow fever virus (Orthoflavivirus flavi), which is transmitted by Aedes, transmitted by Haemagogus, or transmitted by Sabethes species of mosquitoes. The infection has symptom fever, has symptom muscle pain, has symptom backache, has symptom headache, has symptom shivers, has symptom loss of appetite, has symptom jaundice, and has symptom bleeding from the mouth, nose, eyes or stomach leading to vomitus containing blood.
Identifier: DOID:9682
Synonyms: jungle yellow fever; sylvan yellow fever; sylvatic yellow fever; urban yellow fever; Yellow Fevers
Parent terms: is a Flavivirus Infections; is a Viral Hemorrhagic Fevers; is a Arbovirus Infections
